Organism: Caenorhabditis elegans
Source: WormEnrichr library GO Biological Process AutoRIF
Set type: genes linked to the term through PubMed papers that mention both

Genes (36):
- dsh-2 (DiSHevelled related)
- sup-1 (Protein SUP-1)
- sek-1 (Dual specificity mitogen-activated protein kinase kinase sek-1)
- ain-1 (ALG-1 INteracting protein)
- sma-6 (Serine/threonine-protein kinase receptor sma-6)
- vps-52 (Vacuolar protein sorting-associated protein 52 homolog)
- asm-3 (Putative sphingomyelin phosphodiesterase asm-3;Sphingomyelin phosphodiesterase)
- age-1 (Phosphatidylinositol 3-kinase age-1)
- alg-1 (Protein argonaute-1)
- daf-2 (Insulin-like receptor subunit beta;Protein kinase domain-containing protein;receptor protein-tyrosine kinase)
- wrm-1 (Armadillo repeat-containing protein wrm-1)
- fpn-1.1 (Solute carrier family 40 member)
- ykt-6 (synaptobrevin family protein)
- pdhk-2 (putative)
- hsf-1 (Heat shock transcription factor hsf-1)
- sys-1 (Beta-catenin homolog sys-1)
- itsn-1 (Intersectin-1;SH3 domain-containing protein)
- C07E3.9 (Phospholipase A2)
- pmk-1 (Mitogen-activated protein kinase pmk-1)
- ehs-1 (Eps15 (endocytosis protein) Homologous Sequence)
- vps-34 (Phosphatidylinositol 3-kinase catalytic subunit type 3)
- daf-18 (Phosphatidylinositol 3,4,5-trisphosphate 3-phosphatase and dual-specificity protein phosphatase daf-18)
- apr-1 (Adenomatous polyposis coli protein;Adenomatous polyposis coli protein-related protein 1)
- nhr-49 (NR LBD domain-containing protein;Nuclear hormone receptor family member nhr-49)
- arf-6 (ADP-ribosylation factor 6)
- vab-3 (Paired box protein 6 homolog)
- lgg-1 (Protein lgg-1)
- dkf-1 (Serine/threonine-protein kinase dkf-1)
- cha-1 (Choline O-acetyltransferase)
- mig-5 (Segment polarity protein dishevelled homolog mig-5)
- rab-5 (small monomeric GTPase)
- daf-4 (Cell surface receptor daf-4;Serine/threonine-protein kinase receptor;receptor protein serine/threonine kinase)
- lst-4 (PX domain-containing protein;Sorting nexin lst-4)
- cdf-1 (Cation diffusion facilitator family protein 1;Zinc transporter 1)
- daf-16 (Forkhead box protein O)
- dyn-1 (Dynamin)

Gene set: positive regulation of transport (GO:0051050)
